regulation of angiogenesis (GO:0045765)
Homo sapiens, miEAA, GO Annotations indirect mature

microRNAs (680):
hsa-miR-1202, hsa-miR-4434, hsa-miR-605-3p, hsa-miR-6840-3p, hsa-miR-346, hsa-miR-4302, hsa-miR-552-3p, hsa-miR-6792-3p, hsa-miR-6073, hsa-let-7c-5p, hsa-miR-5589-3p, hsa-miR-620, hsa-miR-30a-5p, hsa-miR-548l, hsa-miR-7158-5p, hsa-miR-3129-3p, hsa-miR-26b-3p, hsa-miR-5010-3p, hsa-miR-1291, hsa-miR-3620-5p, hsa-miR-4271, hsa-miR-4643, hsa-miR-3934-5p, hsa-miR-4458, hsa-miR-34b-5p,
hsa-miR-329-3p, hsa-miR-875-5p, hsa-miR-148b-3p, hsa-miR-7110-3p, hsa-miR-3972, hsa-miR-7849-3p, hsa-miR-466, hsa-miR-4755-3p, hsa-miR-26b-5p, hsa-miR-6787-3p, hsa-miR-6845-5p, hsa-miR-3907, hsa-miR-548g-3p, hsa-miR-8063, hsa-miR-4524b-5p, hsa-miR-2278, hsa-miR-203b-5p, hsa-miR-7977, hsa-miR-7109-5p, hsa-miR-4270, hsa-miR-381-3p, hsa-miR-4529-5p, hsa-miR-5695, hsa-miR-557, hsa-miR-7856-5p,
hsa-miR-4314, hsa-miR-3149, hsa-miR-7156-5p, hsa-miR-1290, hsa-miR-885-5p, hsa-miR-4653-5p, hsa-miR-891a-3p, hsa-miR-4676-3p, hsa-miR-129-5p, hsa-miR-8056, hsa-miR-6838-5p, hsa-miR-6730-3p, hsa-miR-7852-3p, hsa-miR-3689c, hsa-miR-548t-5p, hsa-miR-3529-3p, hsa-miR-7850-5p, hsa-miR-3921, hsa-miR-4721, hsa-miR-6754-5p, hsa-miR-877-3p, hsa-miR-140-3p, hsa-miR-4526, hsa-miR-6856-3p, hsa-miR-4779,
hsa-miR-144-3p, hsa-miR-4328, hsa-miR-6737-3p, hsa-miR-3612, hsa-miR-548am-3p, hsa-miR-214-3p, hsa-miR-1296-5p, hsa-miR-6779-5p, hsa-miR-6504-3p, hsa-miR-22-3p, hsa-miR-520h, hsa-miR-624-3p, hsa-miR-34a-5p, hsa-miR-320a-3p, hsa-miR-7844-5p, hsa-miR-1587, hsa-miR-4448, hsa-miR-5001-5p, hsa-miR-130b-5p, hsa-miR-200b-3p, hsa-miR-3934-3p, hsa-miR-3689e, hsa-miR-520g-3p, hsa-miR-7156-3p, hsa-miR-670-3p,
hsa-miR-4700-5p, hsa-miR-3935, hsa-miR-612, hsa-miR-876-5p, hsa-miR-5688, hsa-miR-6739-5p, hsa-miR-1255b-5p, hsa-miR-4531, hsa-miR-4725-3p, hsa-miR-4790-3p, hsa-miR-181c-5p, hsa-miR-10a-5p, hsa-miR-4802-5p, hsa-miR-525-5p, hsa-miR-4685-5p, hsa-miR-3165, hsa-miR-892c-3p, hsa-miR-548f-3p, hsa-miR-4310, hsa-miR-4292, hsa-miR-3663-5p, hsa-miR-222-5p, hsa-miR-31-5p, hsa-miR-660-3p, hsa-miR-4727-3p,
hsa-miR-7153-5p, hsa-miR-1273h-5p, hsa-miR-650, hsa-miR-92a-3p, hsa-miR-376a-3p, hsa-miR-3671, hsa-miR-4744, hsa-miR-196a-3p, hsa-miR-6834-3p, hsa-miR-128-2-5p, hsa-miR-200a-5p, hsa-miR-300, hsa-miR-331-3p, hsa-miR-4506, hsa-miR-6749-3p, hsa-miR-193a-3p, hsa-miR-1227-5p, hsa-miR-425-5p, hsa-miR-6873-5p, hsa-miR-6837-5p, hsa-miR-6817-3p, hsa-miR-640, hsa-miR-146b-5p, hsa-miR-6747-3p, hsa-miR-4652-3p,
hsa-miR-206, hsa-miR-6734-5p, hsa-miR-577, hsa-miR-196b-5p, hsa-miR-6074, hsa-miR-7-5p, hsa-miR-744-5p, hsa-miR-600, hsa-miR-7109-3p, hsa-miR-181a-5p, hsa-miR-559, hsa-miR-3689a-5p, hsa-miR-20a-3p, hsa-miR-301a-5p, hsa-miR-4666b, hsa-miR-4683, hsa-miR-224-3p, hsa-miR-6731-5p, hsa-miR-548ae-3p, hsa-miR-3689b-3p, hsa-miR-507, hsa-miR-24-3p, hsa-miR-15a-5p, hsa-miR-146a-5p, hsa-miR-3130-3p,
hsa-miR-302a-5p, hsa-miR-651-3p, hsa-miR-3689f, hsa-miR-3202, hsa-miR-7106-5p, hsa-miR-548ar-3p, hsa-miR-5697, hsa-miR-122b-5p, hsa-miR-211-3p, hsa-miR-548aq-3p, hsa-miR-6860, hsa-miR-6805-5p, hsa-miR-2116-5p, hsa-miR-8071, hsa-miR-3144-5p, hsa-miR-8082, hsa-miR-3162-3p, hsa-miR-4753-3p, hsa-miR-504-5p, hsa-miR-6799-5p, hsa-miR-3175, hsa-miR-5003-5p, hsa-miR-186-3p, hsa-miR-5693, hsa-miR-506-3p,
hsa-miR-202-5p, hsa-miR-3689b-5p, hsa-miR-223-3p, hsa-miR-570-3p, hsa-miR-3689d, hsa-miR-548at-5p, hsa-miR-27a-3p, hsa-miR-199a-5p, hsa-miR-21-5p, hsa-miR-4509, hsa-miR-7158-3p, hsa-miR-654-3p, hsa-miR-3201, hsa-miR-1285-3p, hsa-miR-7113-5p, hsa-miR-1197, hsa-miR-1184, hsa-miR-4533, hsa-miR-4291, hsa-miR-3122, hsa-miR-214-5p, hsa-miR-1276, hsa-miR-6868-3p, hsa-miR-4789-5p, hsa-miR-3691-3p,
hsa-miR-548aj-3p, hsa-miR-2053, hsa-miR-548e-3p, hsa-miR-4641, hsa-miR-3153, hsa-miR-6513-5p, hsa-miR-4474-3p, hsa-miR-424-5p, hsa-miR-3143, hsa-miR-582-5p, hsa-miR-5006-5p, hsa-miR-3689a-3p, hsa-miR-32-5p, hsa-miR-3144-3p, hsa-miR-150-3p, hsa-miR-4498, hsa-miR-1914-3p, hsa-miR-627-3p, hsa-miR-125a-3p, hsa-miR-1286, hsa-miR-4492, hsa-miR-1251-3p, hsa-miR-6782-3p, hsa-miR-6811-3p, hsa-miR-199b-3p,
hsa-miR-3167, hsa-miR-15b-5p, hsa-miR-6739-3p, hsa-miR-4735-3p, hsa-miR-450a-1-3p, hsa-miR-4451, hsa-miR-3681-3p, hsa-miR-4443, hsa-miR-378a-5p, hsa-miR-6788-5p, hsa-miR-3116, hsa-miR-7976, hsa-miR-6740-3p, hsa-miR-193b-3p, hsa-miR-203b-3p, hsa-miR-8062, hsa-miR-30e-5p, hsa-miR-4288, hsa-miR-3140-3p, hsa-miR-3667-3p, hsa-miR-548ah-3p, hsa-miR-451a, hsa-miR-199a-3p, hsa-miR-7-1-3p, hsa-miR-6718-5p,
hsa-miR-1976, hsa-miR-3941, hsa-miR-6829-5p, hsa-miR-23b-3p, hsa-miR-6887-5p, hsa-miR-5004-3p, hsa-miR-1260b, hsa-miR-1305, hsa-miR-3119, hsa-miR-202-3p, hsa-miR-103a-3p, hsa-miR-6862-5p, hsa-miR-5692a, hsa-miR-149-3p, hsa-miR-6794-5p, hsa-miR-208a-3p, hsa-miR-6883-5p, hsa-miR-365a-3p, hsa-miR-3675-3p, hsa-miR-6885-5p, hsa-miR-4315, hsa-miR-107, hsa-miR-6856-5p, hsa-miR-1297, hsa-miR-4675,
hsa-miR-3148, hsa-miR-6759-3p, hsa-miR-1182, hsa-miR-155-3p, hsa-miR-6131, hsa-miR-548x-3p, hsa-miR-1468-3p, hsa-miR-5008-5p, hsa-miR-4765, hsa-miR-6721-5p, hsa-miR-200c-3p, hsa-miR-1-3p, hsa-miR-329-5p, hsa-miR-493-3p, hsa-miR-4255, hsa-miR-548d-3p, hsa-miR-383-3p, hsa-miR-4701-5p, hsa-miR-4752, hsa-miR-3973, hsa-miR-6880-5p, hsa-miR-376b-5p, hsa-miR-152-3p, hsa-miR-326, hsa-miR-95-5p,
hsa-miR-2113, hsa-miR-18b-5p, hsa-miR-106a-5p, hsa-miR-506-5p, hsa-miR-34c-3p, hsa-miR-623, hsa-miR-486-3p, hsa-miR-450b-5p, hsa-miR-5008-3p, hsa-miR-6878-5p, hsa-miR-4691-5p, hsa-miR-362-3p, hsa-miR-6885-3p, hsa-miR-141-3p, hsa-miR-588, hsa-miR-543, hsa-miR-423-5p, hsa-miR-136-5p, hsa-miR-4748, hsa-miR-4795-5p, hsa-miR-216a-3p, hsa-miR-18a-5p, hsa-miR-6758-5p, hsa-miR-4710, hsa-let-7e-5p,
hsa-miR-181c-3p, hsa-miR-495-3p, hsa-miR-3658, hsa-miR-520d-3p, hsa-miR-6072, hsa-miR-5703, hsa-miR-4789-3p, hsa-miR-30c-5p, hsa-miR-125b-5p, hsa-miR-5683, hsa-miR-126-3p, hsa-miR-3187-3p, hsa-miR-3184-5p, hsa-miR-548p, hsa-miR-3913-5p, hsa-miR-6843-3p, hsa-miR-1250-3p, hsa-miR-203a-3p, hsa-miR-4698, hsa-miR-375-3p, hsa-miR-514a-5p, hsa-miR-6762-5p, hsa-miR-5585-3p, hsa-miR-193a-5p, hsa-miR-6825-5p,
hsa-miR-3163, hsa-miR-6757-5p, hsa-miR-665, hsa-miR-190a-3p, hsa-miR-5582-3p, hsa-miR-1226-3p, hsa-miR-6875-5p, hsa-miR-5580-3p, hsa-miR-3652, hsa-miR-1277-5p, hsa-miR-374a-5p, hsa-miR-4465, hsa-miR-149-5p, hsa-miR-145-5p, hsa-miR-6780a-5p, hsa-miR-5187-5p, hsa-miR-548g-5p, hsa-miR-6771-3p, hsa-miR-762, hsa-miR-6873-3p, hsa-miR-888-3p, hsa-miR-155-5p, hsa-miR-6831-5p, hsa-miR-4427, hsa-miR-337-3p,
hsa-miR-6833-3p, hsa-miR-302d-5p, hsa-miR-196a-5p, hsa-miR-3180-5p, hsa-let-7f-5p, hsa-miR-4326, hsa-miR-548az-5p, hsa-miR-5586-3p, hsa-miR-939-5p, hsa-miR-34a-3p, hsa-miR-6848-3p, hsa-miR-502-3p, hsa-miR-943, hsa-miR-4460, hsa-miR-218-5p, hsa-miR-520a-5p, hsa-miR-548aj-5p, hsa-miR-5088-3p, hsa-miR-370-3p, hsa-miR-328-5p, hsa-miR-4679, hsa-miR-512-5p, hsa-miR-3064-3p, hsa-miR-6891-3p, hsa-miR-211-5p,
hsa-miR-181d-5p, hsa-miR-3911, hsa-miR-5187-3p, hsa-miR-1185-5p, hsa-miR-6763-5p, hsa-miR-5000-3p, hsa-miR-30b-5p, hsa-miR-4670-3p, hsa-miR-4728-5p, hsa-miR-5193, hsa-miR-19b-3p, hsa-miR-367-3p, hsa-miR-8064, hsa-miR-208b-3p, hsa-miR-133a-5p, hsa-miR-376c-5p, hsa-miR-376b-3p, hsa-miR-6736-3p, hsa-miR-3118, hsa-let-7b-5p, hsa-miR-296-3p, hsa-miR-222-3p, hsa-miR-1284, hsa-miR-5590-5p, hsa-miR-324-5p,
hsa-miR-25-3p, hsa-miR-4680-3p, hsa-miR-4667-5p, hsa-miR-205-5p, hsa-miR-4262, hsa-miR-27b-3p, hsa-miR-134-5p, hsa-miR-8485, hsa-miR-4495, hsa-miR-150-5p, hsa-miR-22-5p, hsa-miR-3675-5p, hsa-miR-6514-3p, hsa-miR-29b-3p, hsa-miR-5680, hsa-miR-30b-3p, hsa-miR-7108-5p, hsa-miR-6744-5p, hsa-miR-328-3p, hsa-miR-6750-3p, hsa-miR-6775-3p, hsa-miR-212-3p, hsa-miR-6738-3p, hsa-miR-19a-3p, hsa-miR-8070,
hsa-miR-323b-5p, hsa-miR-7157-3p, hsa-miR-4791, hsa-miR-1825, hsa-miR-2276-3p, hsa-miR-1255a, hsa-miR-3187-5p, hsa-let-7a-5p, hsa-miR-5003-3p, hsa-miR-4290, hsa-miR-335-5p, hsa-miR-3688-5p, hsa-miR-4790-5p, hsa-miR-4741, hsa-miR-548c-3p, hsa-miR-3660, hsa-miR-759, hsa-miR-4659a-3p, hsa-miR-215-5p, hsa-miR-195-3p, hsa-miR-30d-5p, hsa-miR-4668-5p, hsa-miR-4715-3p, hsa-miR-5011-5p, hsa-miR-6851-5p,
hsa-miR-200a-3p, hsa-miR-3184-3p, hsa-miR-3133, hsa-miR-451b, hsa-miR-4500, hsa-miR-6821-3p, hsa-miR-4635, hsa-miR-6079, hsa-miR-195-5p, hsa-miR-497-5p, hsa-miR-632, hsa-miR-6785-5p, hsa-miR-3606-5p, hsa-miR-4486, hsa-miR-3680-3p, hsa-miR-8085, hsa-miR-6852-5p, hsa-miR-128-3p, hsa-miR-764, hsa-miR-936, hsa-miR-3622b-5p, hsa-miR-6733-5p, hsa-miR-7157-5p, hsa-miR-4677-5p, hsa-miR-4436a,
hsa-miR-4659b-3p, hsa-miR-30c-2-3p, hsa-miR-124-3p, hsa-miR-586, hsa-miR-3127-5p, hsa-miR-522-3p, hsa-miR-1343-5p, hsa-miR-584-3p, hsa-miR-3182, hsa-miR-646, hsa-miR-153-5p, hsa-miR-152-5p, hsa-miR-1206, hsa-miR-4729, hsa-miR-4712-3p, hsa-miR-30c-1-3p, hsa-miR-1270, hsa-miR-562, hsa-miR-103a-2-5p, hsa-miR-199b-5p, hsa-miR-767-5p, hsa-miR-4768-5p, hsa-miR-4273, hsa-miR-548a-3p, hsa-miR-138-5p,
hsa-miR-6790-3p, hsa-miR-183-3p, hsa-miR-101-3p, hsa-miR-545-3p, hsa-miR-503-5p, hsa-miR-548n, hsa-miR-3605-5p, hsa-miR-4656, hsa-miR-133a-3p, hsa-miR-499a-5p, hsa-miR-4694-3p, hsa-miR-92b-3p, hsa-miR-6847-3p, hsa-miR-186-5p, hsa-miR-26a-5p, hsa-miR-6795-5p, hsa-miR-3977, hsa-miR-3129-5p, hsa-miR-6791-5p, hsa-miR-593-3p, hsa-miR-33a-3p, hsa-miR-501-3p, hsa-miR-5011-3p, hsa-let-7g-5p, hsa-miR-765,
hsa-miR-4446-3p, hsa-miR-132-3p, hsa-miR-4430, hsa-miR-181b-5p, hsa-miR-4680-5p, hsa-miR-4435, hsa-miR-1233-5p, hsa-miR-548aw, hsa-miR-1228-3p, hsa-miR-581, hsa-miR-5007-3p, hsa-miR-128-1-5p, hsa-miR-10b-5p, hsa-miR-5189-5p, hsa-miR-4253, hsa-miR-4284, hsa-miR-221-3p, hsa-miR-940, hsa-miR-4727-5p, hsa-miR-3927-3p, hsa-miR-548x-5p, hsa-miR-3150a-3p, hsa-let-7d-5p, hsa-miR-4534, hsa-miR-887-5p,
hsa-miR-6881-3p, hsa-miR-7111-3p, hsa-miR-4684-5p, hsa-miR-335-3p, hsa-miR-377-3p, hsa-miR-4516, hsa-miR-3679-5p, hsa-miR-6810-5p, hsa-miR-4286, hsa-miR-607, hsa-miR-4716-3p, hsa-miR-1914-5p, hsa-miR-98-5p, hsa-miR-548s, hsa-miR-3126-5p, hsa-miR-19b-2-5p, hsa-miR-127-3p, hsa-miR-452-5p, hsa-miR-548f-5p, hsa-miR-302c-5p, hsa-miR-708-3p, hsa-miR-5583-5p, hsa-miR-548az-3p, hsa-miR-363-3p, hsa-miR-541-3p,
hsa-miR-4776-3p, hsa-miR-4524a-5p, hsa-miR-410-3p, hsa-miR-125a-5p, hsa-miR-3191-3p, hsa-miR-6738-5p, hsa-miR-4802-3p, hsa-miR-140-5p, hsa-miR-3135b, hsa-let-7i-5p, hsa-miR-6778-5p, hsa-miR-122-5p, hsa-miR-4772-3p, hsa-miR-548j-3p, hsa-miR-6877-5p, hsa-miR-27a-5p, hsa-miR-2392, hsa-miR-142-3p, hsa-miR-19a-5p, hsa-miR-6780a-3p, hsa-miR-532-3p, hsa-miR-7-2-3p, hsa-miR-508-5p, hsa-miR-4441, hsa-miR-3646,
hsa-miR-6780b-5p, hsa-miR-4714-3p, hsa-miR-6734-3p, hsa-miR-7845-5p, hsa-miR-301b-5p, hsa-miR-3691-5p, hsa-miR-16-5p, hsa-miR-204-5p, hsa-miR-6760-5p, hsa-miR-498-5p, hsa-miR-205-3p, hsa-miR-4803, hsa-miR-192-5p, hsa-miR-6853-3p, hsa-miR-302b-5p, hsa-miR-582-3p, hsa-miR-8089, hsa-miR-5001-3p, hsa-miR-3686, hsa-miR-511-3p, hsa-miR-4464, hsa-miR-378g, hsa-miR-5194, hsa-miR-130b-3p, hsa-miR-19b-1-5p,
hsa-miR-892c-5p, hsa-miR-146a-3p, hsa-miR-4652-5p, hsa-miR-603, hsa-miR-9-5p
